Set: PMC7352245 F3
Species: Homo sapiens
Database: Enrichr library PFOCR Pathways 2023
Study: PMC7352245
Set type: genes read from a pathway figure of a published paper
Resource: https://pfocr.wikipathways.org/

Genes (19):
- BCL10 (BCL10 immune signaling adaptor)
- BCR (BCR activator of RhoGEF and GTPase)
- BIRC2 (baculoviral IAP repeat containing 2)
- BIRC3 (baculoviral IAP repeat containing 3)
- BTK (Bruton tyrosine kinase)
- CARD11 (caspase recruitment domain family member 11)
- CD40 (CD40 molecule)
- CD79A (CD79a molecule)
- CD79B (CD79b molecule)
- LTBR (lymphotoxin beta receptor)
- LYN (LYN proto-oncogene, Src family tyrosine kinase)
- NFKB1 (nuclear factor kappa B subunit 1)
- NFKB2 (nuclear factor kappa B subunit 2)
- NLK (nemo like kinase)
- RELA (RELA proto-oncogene, NF-kB subunit)
- RELB (RELB proto-oncogene, NF-kB subunit)
- SYK (spleen associated tyrosine kinase)
- TRAF2 (TNF receptor associated factor 2)
- TRAF3 (TNF receptor associated factor 3)
